# negative regulation of secretion by cell

Organism: Homo sapiens
Source: Harmonizome dataset GO Biological Process Annotations 2015
Set type: biological process

Any process that stops, prevents or reduces the frequency, rate or extent of secretion by cell. (Gene Ontology, GO_1903531)

Genes (144):
IL10, GCK, FOXF1, FFAR4, RGCC, RHBDF1, MAOB, FKBP1B, PRKN, HTR6, SYT4, TRIM27, TNFRSF21, ANGPT1, LGR4, UCP2, INHA, NPVF, UCN, DRD4, INS, CRH, RAB11FIP3, CNR1, CARTPT,
SERGEF, IL36RN, IL11, RAP1B, RAB11FIP5, NPY5R, NR1H3, IL33, C5AR2, CD300A, OSM, RSAD2, NMB, UCN2, UTS2, PSMD9, EDN1, RHBDF2, CD34, VAMP3, INHBB, IL6, SYTL4, SRGN, RABGEF1,
SYT11, TRH, HRH3, ANXA1, REST, CIDEA, KCNJ11, STXBP3, RAP1A, NF1, OPRM1, BTN2A2, ADORA1, C1QTNF3, LEP, P2RY12, INHBA, ADIPOQ, PIM3, TNF, LRRC32, NDUFAF2, SFRP1, ANXA4, ADRA2C,
TNFRSF9, ERP29, RAB11FIP1, AGTR2, NLRP3, PPP3CA, BRAF, CRHR1, ACVR1C, F2RL1, HADH, STXBP6, SREBF1, TACR2, ADRA2B, IL1RAPL1, DRD3, CCR2, NPFF, CRHBP, IL1RN, DRD2, SIRT4, APOA2, NOTCH1,
BANK1, MIDN, DPH3, GRM7, VPS4B, PFKL, SNCA, HMGCR, FGF23, ADRA2A, SPINK13, NLRP12, LIF, IL1B, LILRB1, IRS1, FOXP3, BCR, GHRL, PTPN11, RAB33B, STXBP5L, GAS6, F2R, P2RY1,
ABR, CHGA, BMP8A, PDE8B, HMOX1, HTR1B, SSC5D, CRY1, C5, TNFRSF4, IFNA2, PTGER4, TRIM9, APOA1, SLC30A1, GHSR, TNFSF4, FAM3D, VAMP8

Link: http://amigo.geneontology.org/amigo/term/GO:1903531
